Organism: Mus musculus
Source: Mouse Genome Informatics, Mammalian Phenotype annotations of single-gene genotypes

Genes whose perturbation gives this phenotype (5):
- Slc12a2 (solute carrier family 12, member 2): Slc12a2<em1Dlp>/Slc12a2<em1Dlp> PMID:31655271
- Gpa33 (glycoprotein A33 transmembrane): Gpa33<tm1Jkhh>/Gpa33<tm1Jkhh> PMID:19856415
- Misp (mitotic spindle positioning): Misp<em2Nsas>/Misp<em2Nsas> PMID:36596561
- Tvp23b (trans-golgi network vesicle protein 23B): Tvp23b<em3Eetr>/Tvp23b<em3Eetr> PMID:37339972
- Adamts18 (ADAM metallopeptidase with thrombospondin type 1 motif 18): Adamts18<tm1.1Wzha>/Adamts18<tm1.1Wzha> PMID:28145888

Phenotype: decreased colon goblet cell number
reduction in the number of goblet cells in the colon
Identifier: MP:0014222
Synonyms: colon goblet cell hypoplasia; reduced colon goblet cell number
Parent terms: is a abnormal colon goblet cell number; is a decreased large intestine goblet cell number
